Organism: Homo sapiens
Source: CellMarker 2.0
Tissue: Vocal cord
Condition: Laryngeal Squamous Cell Carcinoma

Marker genes (1):
- CD3D (CD3 delta subunit of T-cell receptor complex): experiment (PMID 32638385)

Cell type: T cell, Vocal cord, Laryngeal Squamous Cell Carcinoma
Cell Ontology: CL:0000084
Papers: Cellular heterogeneity landscape in laryngeal squamous cell carcinoma. International journal of cancer 2020 (PMID 32638385)
